MTND6P4
Homo sapiens, miEAA, NPInter mature

microRNAs (2):
hsa-miR-365b-3p, hsa-miR-365a-3p
